GeneRIF Biological Term Annotations
Organism: Homo sapiens
Source: Harmonizome
Statements describing functions of genes distilled from biomedical publications

mir2045p: MIR204, NTRK2, SMAD4
entrainment: CRTC1, MECP2, PEBP1, RASD1
pges1: HPGD, PTGES
ovoid: LBR, VIM
miro: PRKN, PINK1, RHOT1, RHOT2
m13513ga: MT-ND3, MT-ND5, MT-ND6
psyk: SYK, ZAP70
pias: AR, PIAS3, SIAH2, SOX9, ZMIZ2
mir3233p: MIR221, MIR222, MIR323A
mesh: TFF3, TNFSF9
tao2: MAP3K7, NFKB1, TAOK2
biceps: MMP1, MMP3, MMP9, MYH9, VEGFA
  A muscle having two heads: as a: the large flexor muscle of the front of the upper arm b: the large flexor muscle of the back of the upper leg. (BRENDA Tissue and Enzyme Source Ontology, BTO_0003178)
s83: LATS2, VAV1
msu: CTSB, PIK3CA, PTK2B, SRC
indocyanine: ARMS2, SLCO1B3
chylomicronemia: APOA5, GPIHBP1, LPL
sqc: MLH1, MSH2
chlorinated: CYP2E1, ESR1
pwi: RBM25, SRRM1
onion: GDAP1, MFN2
mir5083p: MIR508, MIR509-3
lipopeptide: CD1A, CSF2, FLT3LG, TLR2, TLR6
thyrotoxic: CACNA1S, KCNJ2
pauf: CCND1, CXCR4, KIF11, SIRT1, TLR2, ZG16B
perisylvian: LMO4, SRPX2
pa167v: KCNJ10, KCNJ16
decalvans: MBTPS2, SAT1
shroom3: GCKR, SHROOM3, UMOD
  shroom family member 3. This gene encodes a PDZ-domain-containing protein that belongs to a family of Shroom-related proteins. This protein may be involved in regulating cell shape in certain tissues. A similar protein in mice is required for proper neurulation. [provided by RefSeq, Jan 2011] (NCBI Entrez Gene Database, 57619)
organismal: ACSL4, CLU, CNNM4, NANOG, UTS2, WRN
mir4905p: FOS, MIR490
